Organism: Rattus norvegicus
Source: Rat Genome Database disease ontology annotations
Evidence codes: IDA direct assay; IEP expression pattern; ISO sequence orthology; ISS sequence or structural similarity

Genes annotated directly (94):
- Acp5 (acid phosphatase 5, tartrate resistant): ISO from ClinVar PMID:21217752
- Adcy5 (adenylate cyclase 5): ISO from ClinVar PMID:11310626
- Adipoq (adiponectin, C1Q and collagen domain containing): ISO from CTD PMID:15126557; ISO PMID:19626510 | treatment, IEP PMID:23608331
- Ahsg (alpha-2-HS-glycoprotein): ISO PMID:12153747
- Angptl6 (angiopoietin-like 6): ISO PMID:35876300
- Apod (apolipoprotein D): ISO PMID:6828336
- Ar (androgen receptor): ISO from CTD PMID:20421132
- Atp2b1 (ATPase plasma membrane Ca2+ transporting 1): ISO PMID:36477942
- Atp2b2 (ATPase plasma membrane Ca2+ transporting 2): ISO PMID:36477942
- Atp2b3 (ATPase plasma membrane Ca2+ transporting 3): ISO PMID:36477942
- Atp2b4 (ATPase plasma membrane Ca2+ transporting 4): ISO PMID:36477942
- Atp5po (ATP synthase peripheral stalk subunit OSCP): ISO from ClinVar PMID:25741868
- Bnip3l (BCL2 interacting protein 3 like): IEP PMID:26512955
- Cacna1a (calcium voltage-gated channel subunit alpha1 A): ISO from ClinVar PMID:11439943
- Calb1 (calbindin 1): ISO PMID:36477942
- Ccl2 (C-C motif chemokine ligand 2): ISO PMID:18702087
- Ccn2 (cellular communication network factor 2): ISO from CTD PMID:34175429
- Cdkal1 (CDKAL1 threonylcarbamoyladenosine tRNA methylthiotransferase): ISO PMID:19002430
- Chd7 (chromodomain helicase DNA binding protein 7): ISO from ClinVar PMID:16763960
- Cplane1 (ciliogenesis and planar polarity effector complex subunit 1): ISO from ClinVar PMID:25741868
- Creld1 (CRELD disulfide isomerase 1): ISO from ClinVar PMID:25741868
- Cyp19a1 (cytochrome P450, family 19, subfamily a, polypeptide 1): ISO from CTD PMID:20421132
- Cyp24a1 (cytochrome P450, family 24, subfamily a, polypeptide 1): ISO PMID:36477942
- Cyp27b1 (cytochrome P450, family 27, subfamily b, polypeptide 1): ISO PMID:36477942
- Cyp2r1 (cytochrome P450, family 2, subfamily r, polypeptide 1): ISO PMID:36477942
- Dcn (decorin): ISO PMID:16630654
- Ddx3x (DEAD-box helicase 3, X-linked): ISO from ClinVar PMID:12535527
- Dnah11 (dynein, axonemal, heavy chain 11): ISO from ClinVar PMID:17576681
- Dnah8 (dynein, axonemal, heavy chain 8): ISO PMID:36477942
- Ehmt1 (euchromatic histone lysine methyltransferase 1): ISO from ClinVar PMID:28492532
- Fbn1 (fibrillin 1): ISO from ClinVar PMID:25741868
- Fgf2 (fibroblast growth factor 2): ISO from CTD PMID:20421132
- Foxm1 (forkhead box M1): ISO PMID:19833884
- G6pc1 (glucose-6-phosphatase catalytic subunit 1): ISO PMID:12595588
- Gad2 (glutamate decarboxylase 2): ISO PMID:18588707
- Gck (glucokinase): ISO from ClinVar PMID:11508276; ISO PMID:16752173; ISO PMID:8495817
- Ggt1 (gamma-glutamyltransferase 1): ISO PMID:18937705
- Gh1 (growth hormone 1): ISO PMID:3519044
- Gpx1 (glutathione peroxidase 1): IDA PMID:22342560
- Hbb-b1 (hemoglobin, beta adult major chain): treatment, ISO PMID:39262735
- Hnf1a (HNF1 homeobox A): ISO PMID:16752173
- Icam1 (intercellular adhesion molecule 1): ISO PMID:17990298; ISO PMID:19343356
- Igf1r (insulin-like growth factor 1 receptor): IEP PMID:22241286
- Il10 (interleukin 10): ISO PMID:18446686
- Il6 (interleukin 6): ISO PMID:19408175
- Inhba (inhibin subunit beta A): ISO PMID:14663836; ISO PMID:7852520
- Ins2 (insulin 2): ISO PMID:19269197
- Insr (insulin receptor): IEP PMID:22241286; ISO PMID:19179458
- Itpr1 (inositol 1,4,5-trisphosphate receptor, type 1): ISO PMID:36477942
- Itpr2 (inositol 1,4,5-trisphosphate receptor, type 2): ISO PMID:36477942
- Itpr3 (inositol 1,4,5-trisphosphate receptor, type 3): ISO PMID:36477942
- Kmt2e (lysine methyltransferase 2E): ISO from ClinVar PMID:25741868
- Lep (leptin): ISO PMID:19269197; ISO from CTD PMID:20421132
- Lepr (leptin receptor): ISO from CTD PMID:20421132; ISS from MouseDO
- Lztr1 (leucine zipper like post translational regulator 1): ISO from ClinVar PMID:24362817
- Mbl2 (mannose binding lectin 2): ISO from CTD PMID:15472209
- Mecp2 (methyl CpG binding protein 2): ISO from ClinVar PMID:25741868
- Men1 (menin 1): ISO PMID:17975067
- Met (MET proto-oncogene, receptor tyrosine kinase): ISS from MouseDO
- Mir133a1 (microRNA 133a-1): IEP PMID:26512955
- Mir29a (microRNA 29a): ISO from CTD PMID:31284700
- Mir330 (microRNA 330): ISO from CTD PMID:31284700
- Mtor (mechanistic target of rapamycin kinase): ISO from ClinVar PMID:25741868
- Nars2 (asparaginyl-tRNA synthetase 2, mitochondrial): ISO from ClinVar PMID:25741868
- Nav2 (neuron navigator 2): ISO from ClinVar PMID:25741868
- Neurog3 (neurogenin 3): ISO from ClinVar PMID:25741868
- Ogg1 (8-oxoguanine DNA glycosylase): ISO PMID:36477942
- Pla2g6 (phospholipase A2 group VI): ISO from ClinVar PMID:16783378
- Plaa (phospholipase A2, activating protein): ISO from ClinVar PMID:16199547
- Plat (plasminogen activator, tissue type): ISO PMID:17259140
- Poc1a (POC1 centriolar protein A): ISO from ClinVar PMID:25741868
- Raf1 (Raf-1 proto-oncogene, serine/threonine kinase): ISO from ClinVar PMID:17603482
- Rbp4 (retinol binding protein 4): ISO PMID:35876300
- Reln (reelin): ISO from ClinVar PMID:25741868
- Retn (resistin): ISO PMID:19408175
- Ryr1 (ryanodine receptor 1): ISO PMID:36477942
- Ryr2 (ryanodine receptor 2): ISO PMID:36477942
- Ryr3 (ryanodine receptor 3): ISO from ClinVar PMID:10664581; ISO PMID:36477942
- S100g (S100 calcium binding protein G): ISO PMID:36477942
- Samd9 (sterile alpha motif domain containing 9): ISO from ClinVar PMID:28492532
- Sars2 (seryl-tRNA synthetase 2, mitochondrial): ISO from ClinVar PMID:17576681
- Set (Set nuclear proto-oncogene): ISO from ClinVar PMID:25741868
- Sirt3 (sirtuin 3): ISO from CTD PMID:23956348
- Sod2 (superoxide dismutase 2): ISO from CTD PMID:23956348
- Spink1 (serine peptidase inhibitor, Kazal type 1): ISO from ClinVar PMID:10691414
- Srrm1 (serine and arginine repetitive matrix 1): ISO PMID:24308201
- Tcf7l2 (transcription factor 7 like 2): susceptibility, ISO PMID:18984664
- Trip11 (thyroid hormone receptor interactor 11): ISO from ClinVar PMID:25741868
- Trpv5 (transient receptor potential cation channel, subfamily V, member 5): ISO PMID:36477942
- Trpv6 (transient receptor potential cation channel, subfamily V, member 6): ISO PMID:36477942
- Ugp2 (UDP-glucose pyrophosphorylase 2): ISO from ClinVar PMID:25741868
- Uts2 (urotensin 2): susceptibility, ISO PMID:17327028
- Vars2 (valyl-tRNA synthetase 2, mitochondrial): ISO from ClinVar PMID:25741868
- Vdr (vitamin D receptor): ISO PMID:36477942

Genes annotated directly: ISO from ClinVar (4):
- Asxl3 (ASXL transcriptional regulator 3)
- Dhx9 (DExH-box helicase 9)
- Trip12 (thyroid hormone receptor interactor 12)
- Kdm5b (lysine demethylase 5B)

Further genes annotated to more specific terms (11):
Lipc, Rnf135, Igfbp3, Nf1, Hnf4a, Dis3l2, Dis3, Trim28, Ctr9, Nynrin, Igf1

Disease: gestational diabetes
A diabetes mellitus that manifests during pregnancy.
Identifier: DOID:11714
Synonyms: GDM; gestational diabetes mellitus; maternal gestational diabetes mellitus; Pregnancy-Induced Diabetes
Parent terms: is a Pregnancy Complications; is a diabetes mellitus
Child terms with annotated genes: Fetal Macrosomia (11)
